NFYC human tf ARCHS4 coexpression
Homo sapiens, Enrichr library ARCHS4 TFs Coexp

Set type: genes whose expression correlates most with the named gene across public RNA-seq samples
Resource: http://amp.pharm.mssm.edu/archs4

Genes (299):
ABCA7 ABTB1 AC018755.18 AC079355.1 ACTB ADAM8 ADGRE2 ADGRE3 ADGRE5 ADGRG3 AIP AKNA AMPD2 AP5B1 APBB1IP ARAP1 ARF1 ARHGAP27 ARHGAP30 ARHGAP4 ARHGAP45 ARHGAP9 ARL11 ARRB2 ATG16L2
ATOSB ATP5PDP2 ATP6V0B B3GNT8 BARX1 BCKDHA BCKDK BCL6 BHLHE22 BMP8B C19orf38 C5AR1 CAMK1 CCDC88B CCDC97 CCND3 CCR3 CD300C CD37 CD53 CDC20 CDK2AP2P2 CDK4P1 CDKN2C CEACAM3
CEBPA CFP CHI3L1 CHST11 CITED4 CLEC12B CMTM7 CNN2 CNN2P1 CNPY3 COL9A2 CORO1A CORO7 COTL1 CSF1R CSF2RB CSF3R CSK CTC-435M10.3 CTD-2207O23.3 CTD-3088G3.8 CTDSP1 CXCR1 CXCR2 CYBA
CYBC1 CYRIB CYTH4 DEF6 DENND4B DHX34 DND1P1 DOCK8 DOK3 DOT1L DPEP2 DUSP5P1 EFHD2 ELL EVI2B EXO5 FAAP100 FAM157A FAM194C FAM78A FCER1G FCHO1 FERMT3 FES FFAR2
FGD3 FGR FLI1 FLOT2 FMNL1 FOXL2 FPR1 FPR2 FRAT2 FUT4 GFI1 GIPC3 GLT1D1 GMIP GPSM3 GPX1 GRB2 GRIN2D GRK2 GRK6 HCK HCLS1 HLX HNRNPA3P13 HRH2
ICAM3 IFITM2 IKZF1 IL17RA IL6R ILKAP IMPDH1 INPP5D ITGAX ITGB2 KCNAB2 KDM4A LAIR1 LAPTM5 LCP1 LCP2 LGALS9 LILRA1 LILRA2 LILRA6 LILRB3 LLNLF-173C4.2 LPAR2 LRCH4 LRRC25
LST1 LYL1 LYN MAP10 MED16 MED25 MEF2D MEFV MFSD2A MMP25 MOB3A MRTFA MSL2 MSRB1 MYB MYO1F NADK NBEAL2 NCF1 NCF1B NCF1C NCF2 NCF4 NCKAP1L NDUFA8P1
NFAM1 NKX2-4 NLRP12 NOC4L NRROS OAZ1 OR52K3P OSCAR P2RY2 PABPC4 PARVG PCIF1 PHF2P2 PIK3CD PILRA PINLYP PLCB2 PLEKHG7 PLEKHO2 PLPPR3 PPAN-P2RY11 PPM1M PPP4C PPP6R1 PPT1
PRKCD PRMT2IP PSD4 PSMB10 PSTPIP1 PTK2B PTPN6 PTPN7 R3HDM4 RAC2 RASGRP4 RASSF5 RBM8A RGS14 RGS19 RHOG RNASET2 RNF166 RNF31 RNPEPL1 RP11-1217F2.9 RP11-321E2.2 RP11-34P13.15 RP11-34P13.16 RP11-577H5.5
RP11-807C20.2 RP4-669L17.8 RPS6KA1 RPSAP24 RTL3 S1PR4 SAP25 SBK2 SELL SEMA4A SF3B4 SH3BP1 SHKBP1 SIGLEC14 SIGLEC5 SIGLEC9 SIPA1 SIRPB1 SIRPB2 SLAMF8 SLC12A9 SLC25A3P1 SLC43A3 SMAP2 SNAI3
SNX20 SOFU1 SP9 SPI1 STK40 STXBP2 SYK TAF7 TALDO1 TCIRG1 TESK2 TFEB TGFB1 THEMIS2 TLR2 TMEM250 TMEM86B TMT1B TNFRSF10C TNFRSF1B TRAPPC14 TRIT1 TRPM2 TSSK5P TTC7A
TWF2 TXNIP TYK2 TYROBP UBAP1 USB1 VASP VAV1 VSIR WAS WIPF1 WWP2 XPO6 YBX1 YPEL3 ZDHHC12 ZDHHC18 ZMPSTE24 ZNF408 ZNF467 ZNF574 ZNF586 ZNF865 ZYX
